# ATP:phosphate antiporter activity

Organism: Gallus gallus
Source: Gene Ontology annotations
Aspect: molecular function
Evidence codes: IBA biological aspect of ancestor; IEA electronic annotation

Enables the transfer of ATP from one side of a membrane to the other according to the reaction: ATP(out) + phosphate(in) = ATP(in) + phosphate(out).

Genes annotated directly (1):
- SLC25A25 (solute carrier family 25 member 25): enables, IBA; IEA

Identifier: GO:0140987
Synonyms: ATP:inorganic phosphate antiporter activity; inorganic phosphate:ATP antiporter activity
Parent terms: is a ATP transmembrane transporter activity; is a organophosphate:phosphate antiporter activity
